Organism: Rattus norvegicus
Source: Alliance of Genome Resources disease annotations
Evidence codes: IEA electronic annotation

Associated genes (1):
- Ttr (transthyretin): implicated via orthology, IEA based on TTR (Hsa)

Disease: dystransthyretinemic hyperthyroxinemia
A hyperthyroxinemia that is characterized by an increased affinity for thyroxine (T4) by transthyretin in clinically euthyroid individuals and that has material basis in heterozygous mutation in the TTR gene on chromosome 18q12.
Identifier: DOID:0080219
Synonyms: DTTRH; dysprealbuminemic hyperthyroxinemia; dystransthyretinemic euthyroidal hyperthyroxinemia; euthryroidal hyperthyroxinemia 2
Parent terms: is a autosomal dominant disease; is a hyperthyroxinemia
